# NADH binding

Organism: Macaca mulatta
Source: Gene Ontology annotations
Aspect: molecular function
Evidence codes: IBA biological aspect of ancestor; IEA electronic annotation

Binding to the reduced form, NADH, of nicotinamide adenine dinucleotide, a coenzyme involved in many redox and biosynthetic reactions.

Genes annotated directly (4):
- HSD17B8 (hydroxysteroid 17-beta dehydrogenase 8): enables, IEA
- RNLS (renalase, FAD dependent amine oxidase): enables, IEA
- AIFM1 (apoptosis inducing factor mitochondria associated 1): enables, IEA
- QDPR (quinoid dihydropteridine reductase): enables, IBA

Identifier: GO:0070404
Synonyms: NAD (reduced) binding; reduced NAD binding; reduced nicotinamide adenine dinucleotide binding
Parent terms: is a anion binding; is a NAD binding
